# Rh isoimmunization

Organism: Xenopus tropicalis
Source: Alliance of Genome Resources disease annotations
Evidence codes: IEA electronic annotation

Associated genes (1):
- rhd (Rh blood group D antigen): implicated via orthology, IEA based on RHD (Hsa)

Identifier: DOID:4175
Synonyms: maternal alloimmunization; pregnancy induced alloimmunization; Rh incompatibility affecting management of mother
Parent terms: is a blood group incompatibility; is a hematopoietic system disease
